Hdac1 (histone deacetylase 1) (part 2 of 4)
Mus musculus, TFLink, small- and large-scale evidence

Targets, continued:
Eef2kmt, Eefsec, Eeig1, Eeig2, Eepd1, Efcab11, Efcab14, Efcab7, Efcab9, Efcc1, Efemp2, Efhb, Efhc1, Efhd2, Efl1, Efna1, Efna3, Efna5, Efnb2, Efnb3, Efr3a, Efr3b, Eftud2, Egf, Egfem1,
Egfl7, Egflam, Egln1, Egln2, Egln3, Egr1, Egr2, Egr3, Ehbp1, Ehd1, Ehd4, Ehmt1, Ehmt2, Ei24, Eid1, Eid2, Eif1, Eif1a, Eif1ad, Eif1ax, Eif1b, Eif2a, Eif2ak1, Eif2ak2, Eif2ak3,
Eif2ak4, Eif2b1, Eif2b2, Eif2b3, Eif2b4, Eif2b5, Eif2d, Eif2s1, Eif2s3x, Eif2s3y, Eif3a, Eif3b, Eif3c, Eif3d, Eif3e, Eif3f, Eif3h, Eif3i, Eif3j1, Eif3k, Eif3l, Eif3m, Eif4a1, Eif4a2, Eif4a3,
Eif4b, Eif4e, Eif4e2, Eif4e3, Eif4ebp1, Eif4ebp2, Eif4enif1, Eif4g1, Eif4g2, Eif4g3, Eif4h, Eif5, Eif5a, Eif5a2, Eif5b, Eif6, Eipr1, Elac1, Elac2, Elapor2, Elavl1, Elavl2, Elf1, Elf2, Elf4,
Elfn1, Elk3, Elk4, Ell, Ell2, Ell3, Elmo1, Elmo2, Elmo3, Elmod1, Elmod2, Elmod3, Eloa, Eloc, Elof1, Elovl1, Elovl2, Elovl4, Elovl5, Elovl6, Elovl7, Elp1, Elp2, Elp3, Elp4,
Elp5, Elp6, Emc1, Emc10, Emc3, Emc4, Emc6, Emc8, Emc9, Emd, Eme1, Eme2, Emg1, Emid1, Emilin1, Emilin2, Eml1, Eml2, Eml3, Eml4, Eml5, Eml6, Emp1, Emsy, Emx2,
Enah, Enc1, Endod1, Endov, Eng, Engase, Enkd1, Enkur, Eno1, Eno4, Enoph1, Enox1, Enox2, Enpp1, Enpp4, Ensa, Enthd1, Entpd1, Entpd5, Entpd6, Entpd7, Entr1, Entrep3, Eny2, Eogt,
Eomes, Ep300, Ep400, Epas1, Epb41, Epb41l1, Epb41l2, Epb41l4b, Epb41l5, Epc1, Epc2, Epcam, Epg5, Epha1, Epha2, Epha4, Epha5, Epha7, Ephb2, Ephb4, Ephb6, Ephx4, Epm2aip1, Epn1, Epn2,
Epo, Epop, Eprs1, Eps15, Eps15l1, Eps8, Epsti1, Eral1, Erap1, Erbb2, Erbb3, Erbb4, Erbin, Erc1, Erc2, Ercc1, Ercc2, Ercc3, Ercc5, Ercc6, Ercc6l, Ercc6l2, Ercc8, Erg28, Ergic1,
Ergic2, Ergic3, Erh, Eri1, Eri2, Erich1, Erlec1, Erlin1, Erlin2, Ermp1, Ern1, Ero1a, Ero1b, Erp29, Erp44, Esco1, Esd, Esf1, Espl1, Espn, Esr1, Esrp2, Esrra, Esrrb, Ess2,
Esyt1, Esyt2, Esyt3, Etaa1, Etf1, Etfa, Etfb, Etfbkmt, Etfdh, Etfrf1, Etnk1, Ets1, Ets2, Etv1, Etv3, Etv4, Etv5, Etv6, Eva1b, Eva1c, Evi2a, Evi2b, Evi5, Evi5l, Evl,
Ewsr1, Exd1, Exo1, Exo5, Exoc2, Exoc3, Exoc5, Exoc6, Exoc6b, Exoc7, Exoc8, Exog, Exosc1, Exosc3, Exosc4, Exosc5, Exosc7, Exosc8, Exosc9, Ext1, Ext2, Extl2, Eya1, Eya2, Eya3,
Eya4, Ezh1, Ezh2, Ezr, F10, F11r, F13a1, F2rl2, F3, F8, Fa2h, Faah, Faap100, Faap20, Faap24, Fabp12, Fabp4, Fabp5, Fadd, Fads1, Fads2, Fads6, Faf1, Faf2, Fahd2a,
Faim, Fam107b, Fam110a, Fam110b, Fam111a, Fam114a1, Fam114a2, Fam117a, Fam117b, Fam120a, Fam120b, Fam120c, Fam124a, Fam124b, Fam131a, Fam131b, Fam131c, Fam13b, Fam13c, Fam149b, Fam161a, Fam161b, Fam162a, Fam163b, Fam167b,
Fam168a, Fam168b, Fam169a, Fam171a1, Fam171a2, Fam171b, Fam174a, Fam174c, Fam184a, Fam185a, Fam187b, Fam193a, Fam193b, Fam204a, Fam20a, Fam20b, Fam20c, Fam216a, Fam217b, Fam219a, Fam220a, Fam221a, Fam221b, Fam222a, Fam222b,
Fam227a, Fam227b, Fam229b, Fam234a, Fam241b, Fam32a, Fam3c, Fam43a, Fam50a, Fam53a, Fam53b, Fam53c, Fam72a, Fam76a, Fam76b, Fam78a, Fam78b, Fam81a, Fam89b, Fam90a1b, Fam91a1, Fam98a, Fam98b, Fam98c, Fan1,
Fanca, Fancb, Fancc, Fancd2, Fance, Fancf, Fancg, Fanci, Fancl, Fancm, Fank1, Fap, Far1, Farp1, Farp2, Fars2, Farsa, Farsb, Fas, Fasn, Fastk, Fastkd1, Fastkd2, Fastkd3, Fastkd5,
Fau, Faxc, Fbf1, Fbh1, Fbl, Fblim1, Fbll1, Fbln1, Fbn2, Fbrsl1, Fbxl12, Fbxl13, Fbxl14, Fbxl16, Fbxl17, Fbxl18, Fbxl19, Fbxl20, Fbxl21, Fbxl3, Fbxl4, Fbxl5, Fbxl6, Fbxl7, Fbxl8,
Fbxl9, Fbxo10, Fbxo11, Fbxo17, Fbxo2, Fbxo21, Fbxo22, Fbxo24, Fbxo25, Fbxo27, Fbxo28, Fbxo30, Fbxo31, Fbxo32, Fbxo33, Fbxo34, Fbxo36, Fbxo38, Fbxo4, Fbxo42, Fbxo43, Fbxo44, Fbxo45, Fbxo46, Fbxo47,
Fbxo48, Fbxo5, Fbxo6, Fbxo7, Fbxo8, Fbxo9, Fbxw10, Fbxw11, Fbxw2, Fbxw4, Fbxw5, Fbxw7, Fbxw8, Fbxw9, Fcf1, Fcgr1, Fcgr2b, Fcgr3, Fcgr4, Fcho1, Fcho2, Fchsd1, Fchsd2, Fcna, Fcrl1,
Fcrl2, Fcrl5, Fdft1, Fdps, Fdx1, Fdx2, Fdxacb1, Fdxr, Fech, Fem1a, Fem1b, Fem1c, Fen1, Fer, Fermt2, Fermt3, Ferry3, Fes, Fetub, Fez2, Fgd2, Fgd3, Fgd4, Fgd6, Fgf13,
Fgf18, Fgf2, Fgf20, Fgf3, Fgf7, Fgf8, Fgfr1, Fgfr1op2, Fgfr2, Fgfrl1, Fggy, Fgr, Fh1, Fhad1, Fhdc1, Fhip2a, Fhip2b, Fhit, Fhl3, Fhl4, Fhod1, Fhod3, Fibcd1, Ficd, Fig4,
Fign, Fignl1, Fignl2, Filip1, Filip1l, Fip1l1, Fis1, Fitm2, Fiz1, Fkbp10, Fkbp14, Fkbp15, Fkbp1a, Fkbp2, Fkbp3, Fkbp4, Fkbp5, Fkbp7, Fkbp8, Fkbpl, Fkrp, Fktn, Flacc1, Flad1, Flcn,
Fli1, Flii, Flna, Flot1, Flot2, Flt3l, Flt4, Flvcr1, Flvcr2, Flywch1, Fmc1, Fmn1, Fmnl1, Fmnl2, Fmnl3, Fmr1, Fn1, Fn3k, Fn3krp, Fnbp1, Fnbp1l, Fnbp4, Fndc1, Fndc3a, Fndc3b,
Fndc4, Fndc5, Fndc7, Fnip1, Fnip2, Fnta, Fntb, Focad, Folr2, Fos, Fosb, Fosl1, Fosl2, Foxa3, Foxb2, Foxc2, Foxd2, Foxf1, Foxj1, Foxj2, Foxj3, Foxk1, Foxk2, Foxm1, Foxn2,
Foxn3, Foxn4, Foxo1, Foxo3, Foxo4, Foxo6, Foxp1, Foxp2, Foxp4, Foxq1, Foxred1, Foxred2, Foxs1, Fpgs, Fpgt, Fpr2, Fpr3, Fra10ac1, Fras1, Frat1, Frat2, Frg1, Frg2f1, Frmd4a, Frmd4b,
Frmpd1, Frrs1l, Frs2, Frs3, Fry, Fryl, Fscn1, Fsd1l, Fshr, Fsip1, Fst, Fstl3, Fstl4, Fstl5, Ftl1, Fto, Ftsj1, Ftsj3, Fubp1, Fubp3, Fuca2, Fundc2, Fundc2b, Fuom, Furin,
Fus, Fut4, Fut7, Fut8, Fuz, Fv1, Fxn, Fxr1, Fxr2, Fxyd4, Fxyd5, Fxyd6, Fyb1, Fyco1, Fyn, Fyttd1, Fzd1, Fzd2, Fzd4, Fzd6, Fzd7, Fzd9, Fzr1, G2e3, G3bp1,
G3bp2, G6pc3, G6pdx, Gaa, Gab2, Gabarap, Gabarapl1, Gabarapl2, Gabbr1, Gabpa, Gabpb1, Gabpb2, Gabra5, Gabrb3, Gabrd, Gabrg3, Gad2, Gadd45a, Gadd45b, Gadd45g, Gak, Gal, Gal3st1, Galc, Gale,
Galk1, Galns, Galnt1, Galnt10, Galnt11, Galnt17, Galnt2, Galnt4, Galnt6, Galnt7, Galnt9, Galr3, Galt, Gamt, Gan, Ganab, Ganc, Gapdh, Gapt, Gapvd1, Gar1, Garem2, Garin5a, Garnl3, Garre1,
Gars1, Gart, Gas2, Gas2l1, Gas2l3, Gas7, Gask1b, Gata2, Gata3, Gatad1, Gatad2a, Gatad2b, Gatb, Gatc, Gatd1, Gatd3a, Gba1, Gba2, Gbe1, Gbf1, Gbgt1, Gbp11, Gbp2, Gbp4, Gbp5,
Gbp7, Gbp8, Gbp9, Gcat, Gcc1, Gcc2, Gcdh, Gch1, Gchfr, Gckr, Gclm, Gcm2, Gcn1, Gcnt4, Gcsh, Gda, Gdap2, Gde1, Gdf1, Gdf9, Gdi1, Gdi2, Gdnf, Gdpd1, Gdpd2,
Gdpd3, Gdpd5, Gdpgp1, Gemin2, Gemin6, Gemin7, Gemin8, Gen1, Get1, Get3, Get4, Gfer, Gfi1b, Gfm1, Gfm2, Gfod1, Gfod2, Gfpt1, Gfra4, Gfus, Gga1, Gga3, Ggact, Ggct, Ggcx,
Ggh, Ggn, Ggnbp1, Ggnbp2, Ggps1, Ggt5, Ggt7, Ggta1, Ghdc, Ghitm, Gid4, Gid8, Gimap5, Gimap6, Gimap7, Gin1, Ginm1, Gins1, Gins2, Gins3, Gins4, Gipc1, Gipc2, Gipc3, Git1,
Git2, Gjc1, Gjc2, Gjd2, Gk, Gk5, Gkap1, Gla, Glb1, Glb1l, Glcci1, Glce, Gle1, Glg1, Gli2, Gli3, Glipr1, Glipr2, Glis1, Glis2, Glis3, Glmn, Glmp, Glod4, Glp1r,
Glra1, Glrb, Glrx, Glrx2, Glrx5, Gls, Gls2, Glt1d1, Glt8d1, Gltp, Glud1, Glul, Glyr1, Gm10160, Gm10190, Gm10300, Gm10306, Gm10308, Gm10382, Gm10384, Gm10392, Gm10549, Gm10642, Gm10643, Gm10644,
Gm10699, Gm10715, Gm10717, Gm10719, Gm10720, Gm10721, Gm10722, Gm10762, Gm10801, Gm10840, Gm10941, Gm10961, Gm10964, Gm11042, Gm11146, Gm11168, Gm11172, Gm11175, Gm11992, Gm12353, Gm13889, Gm14137, Gm14548, Gm15446, Gm16253,
Gm17324, Gm20390, Gm20403, Gm20422, Gm20431, Gm20441, Gm20449, Gm20458, Gm20479, Gm20503, Gm20517, Gm20518, Gm20521, Gm20532, Gm20604, Gm20661, Gm20695, Gm20696, Gm20715, Gm21738, Gm2174, Gm21974, Gm21985, Gm21992, Gm2237,
Gm26566, Gm26620, Gm26938, Gm26965, Gm27021, Gm27029, Gm28036, Gm28041, Gm28043, Gm28044, Gm28047, Gm28051, Gm28053, Gm28305, Gm28557, Gm28778, Gm29094, Gm29394, Gm29427, Gm29609, Gm2a, Gm3411, Gm3604, Gm3625, Gm37988,
Gm42688, Gm42791, Gm42878, Gm42957, Gm43552, Gm43720, Gm43738, Gm44503, Gm49342, Gm49486, Gm5113, Gm5150, Gm527, Gm5431, Gm5444, Gm5447, Gm5464, Gm5468, Gm5475, Gm5617, Gm6034, Gm6658, Gm6899, Gm7008, Gm8113,
Gm8369, Gm9776, Gm9903, Gm9925, Gm9936, Gm9945, Gm9949, Gm9955, Gm9958, Gm9978, Gmcl1, Gmds, Gmeb2, Gmfb, Gmfg, Gmip, Gmnn, Gmppa, Gmppb, Gmpr2, Gna11, Gna12, Gna13, Gna14, Gna15,
Gnai1, Gnai2, Gnai3, Gnal, Gnao1, Gnaq, Gnas, Gnat1, Gnat2, Gnaz, Gnb1, Gnb1l, Gnb2, Gnb4, Gne, Gng10, Gng12, Gng13, Gng2, Gng4, Gng5, Gng8, Gngt2, Gnl1, Gnl2,
Gnl3, Gnpat, Gnpda1, Gnpda2, Gnpnat1, Gnptab, Gnptg, Gns, Golga1, Golga2, Golga3, Golga5, Golga7, Golgb1, Golim4, Golm1, Golm2, Golph3, Golph3l, Golt1b, Gon7, Gopc, Gorab, Gorasp1, Gorasp2,
Gosr1, Gosr2, Got1, Got2, Gp1bb, Gpaa1, Gpalpp1, Gpam, Gpank1, Gpat3, Gpat4, Gpatch1, Gpatch11, Gpatch2, Gpatch3, Gpatch4, Gpatch8, Gpbp1, Gpbp1l1, Gpc1, Gpc2, Gpcpd1, Gpd1l, Gpd2, Gphn,
Gphr, Gpi1, Gpn1, Gpn2, Gpn3, Gpnmb, Gpr107, Gpr108, Gpr12, Gpr132, Gpr135, Gpr137, Gpr137b, Gpr137c, Gpr141, Gpr146, Gpr153, Gpr155, Gpr157, Gpr160, Gpr176, Gpr18, Gpr180, Gpr19, Gpr27,
Gpr3, Gpr34, Gpr35, Gpr45, Gpr65, Gpr84, Gpr85, Gprasp1, Gprasp3, Gprc5c, Gprin1, Gps1, Gps2, Gpsm1, Gpsm3, Gpt2, Gpx1, Gpx4, Gramd1a, Gramd1b, Gramd4, Grap, Grap2, Grb10, Grb2,
Grcc10, Greb1, Grhl1, Grhpr, Grid2, Grid2ip, Grik3, Grik4, Grin1, Grin2a, Grina, Gripap1, Grk2, Grk3, Grk4, Grk5, Grk6, Grm2, Grn, Grpel1, Grpel2, Grsf1, Grtp1, Grwd1, Gsap,
Gsdme, Gse1, Gsk3a, Gsk3b, Gskip, Gsn, Gspt1, Gsr, Gss, Gstcd, Gstm1, Gstm4, Gsto1, Gstp1, Gstp3, Gstt2, Gstt3, Gstz1, Gsx1, Gtf2a1, Gtf2b, Gtf2e1, Gtf2e2, Gtf2f1, Gtf2f2,
Gtf2h1, Gtf2h2, Gtf2h3, Gtf2h4, Gtf2h5, Gtf2i, Gtf2ird1, Gtf2ird2, Gtf3a, Gtf3c1, Gtf3c2, Gtf3c3, Gtf3c4, Gtf3c5, Gtf3c6, Gtpbp1, Gtpbp10, Gtpbp2, Gtpbp3, Gtpbp4, Gtpbp6, Gtse1, Gucd1, Guf1, Guk1,
Gusb, Gvin1, Gxylt1, Gyg1, Gys1, Gzf1, H13, H1f1, H1f10, H1f2, H1f3, H1f4, H1f8, H2-Ab1, H2-D1, H2-DMb2, H2-Eb2, H2-K1, H2-Ob, H2-Q7, H2-T13, H2-T22, H2-T23, H2-T24, H2ac11,
H2ac12, H2ac13, H2ac18, H2ac20, H2ac21, H2ac22, H2ac23, H2ac25, H2ac4, H2ac6, H2ac7, H2ac8, H2ax, H2az1, H2az2, H2bc12, H2bc18, H2bc21, H2bc3, H2bc4, H2bc7, H2bc9, H3-3a, H3c1, H3c2,
H4c1, H6pd, Habp4, Hacd1, Hacd2, Hacd3, Hacd4, Hace1, Hacl1, Hacl2, Hadh, Hadha, Hadhb, Hagh, Haghl, Hal, Hapln2, Harbi1, Hars1, Hars2, Has3, Haspin, Hat1, Haus2, Haus3,
Haus4, Haus5, Haus6, Haus8, Havcr2, Hax1, Hbegf, Hbp1, Hcar2, Hccs, Hcfc1, Hcfc1r1, Hcfc2, Hck, Hcls1, Hcn3, Hcn4, Hcst, Hdac10, Hdac11, Hdac4, Hdac5, Hdac7, Hdac8, Hdac9,
Hdc, Hddc2, Hddc3, Hdgf, Hdgfl2, Hdgfl3, Hdhd2, Hdhd3, Hdhd5, Hdlbp, Heatr1, Heatr5a, Heatr5b, Heatr6, Hebp2, Heca, Hectd1, Hectd2, Hectd3, Hectd4, Hecw2, Heg1, Helb, Hells, Helq,
Helt, Helz, Helz2, Hemk1, Hemk2, Henmt1, Hepacam2, Herc1, Herc2, Herc3, Herc4, Herpud1, Herpud2, Hes1, Hes5, Hes6, Hexa, Hexb, Hexd, Hexim1, Hexim2, Heyl, Hfe, Hgf, Hgh1,
Hgs, Hgsnat, Hhat, Hhex, Hibadh, Hic1, Hic2, Hif1a, Hif1an, Higd1a, Higd2a, Hikeshi, Hilpda, Hinfp, Hint1, Hint2, Hint3, Hipk1, Hipk2, Hipk3, Hira, Hirip3, Hist1h2ap, Hivep1, Hivep2,
Hivep3, Hjurp, Hk1, Hk2, Hk3, Hlcs, Hlf, Hltf, Hlx, Hmbox1, Hmbs, Hmces, Hmcn2, Hmg20a, Hmg20b, Hmga1, Hmga2, Hmgb1, Hmgb2, Hmgb3, Hmgcl, Hmgcr, Hmgcs1, Hmgn1, Hmgn2,
Hmgn3, Hmgn5, Hmgxb3, Hmgxb4, Hmmr, Hmox1, Hmox2, Hnmt, Hnrnpa0, Hnrnpa1, Hnrnpa2b1, Hnrnpa3, Hnrnpab, Hnrnpc, Hnrnpd, Hnrnpdl, Hnrnpf, Hnrnph1, Hnrnph2, Hnrnph3, Hnrnpk, Hnrnpl, Hnrnpll, Hnrnpm, Hnrnpr,
Hnrnpu, Hnrnpul1, Hnrnpul2, Hoga1, Homer1, Homer2, Homer3, Homez, Hook1, Hook2, Hook3, Hopx, Hoxa1, Hoxa2, Hoxa4, Hoxd8, Hp1bp3, Hpca, Hpf1, Hpgds, Hpn, Hps1, Hps3, Hps4, Hps5,
Hps6, Hpse, Hras, Hrh1, Hrh3, Hrob, Hs2st1, Hs3st1, Hs3st4, Hs6st3, Hsbp1, Hscb, Hsd11b1, Hsd17b10, Hsd17b11, Hsd17b12, Hsd17b14, Hsd17b4, Hsd17b7, Hsd17b8, Hsd3b7, Hsdl1, Hsdl2, Hsf1, Hsf2bp,
Hsf4, Hsp90aa1, Hsp90ab1, Hsp90b1, Hspa12b, Hspa13, Hspa14, Hspa1a, Hspa1b, Hspa1l, Hspa2, Hspa4, Hspa4l, Hspa5, Hspa8, Hspa9, Hspb1, Hspb6, Hspb9, Hspbap1, Hspbp1, Hspd1, Hspe1, Hspg2, Hsph1,
Htatsf1, Htr1d, Htr5a, Htr7, Htra1, Htra2, Htra3, Hunk, Hus1, Huwe1, Hvcn1, Hyal1, Hyal2, Hyal3, Hycc1, Hycc2, Hydin, Hyi, Hykk, Hyls1, Hyou1, Hypk, Iars1, Iars2, Iba57,
Ibtk, Icam1, Icam2, Icam5, Ice1, Ice2, Icmt, Icosl, Id1, Id2, Id3, Id4, Ide, Idh1, Idh2, Idh3a, Idh3b, Idh3g, Idi1, Ids, Idua, Ier3, Ier3ip1, Ier5, Iffo1,
Ifi204, Ifi207, Ifi211, Ifi213, Ifi27, Ifi30, Ifi35, Ifi47, Ifih1, Ifit1, Ifit1bl1, Ifit1bl2, Ifit2, Ifit3b, Ifitm1, Ifitm2, Ifitm3, Ifitm6, Ifnar1, Ifnar2, Ifnb1, Ifngr1, Ifngr2, Ifrd1, Ifrd2,
Ift122, Ift140, Ift172, Ift20, Ift22, Ift25, Ift27, Ift38, Ift43, Ift46, Ift52, Ift54, Ift56, Ift57, Ift70a2, Ift70b, Ift74, Ift80, Ift81, Ift88, Iftap, Igbp1, Igdcc3, Igdcc4, Igf1,
Igf1r, Igf2, Igf2bp1, Igf2bp2, Igf2bp3, Igfbp2, Igfbp3, Igfbp4, Igfbp5, Igfbpl1, Ighj1, Ighj2, Ighmbp2, Igkc, Igsf11, Igsf6, Igsf8, Igsf9, Igsf9b, Igtp, Ihh, Ik, Ikbip, Ikbkb, Ikbke,
Ikbkg, Ikzf2, Ikzf3, Ikzf5, Il10, Il10rb, Il12b, Il12rb1, Il12rb2, Il15ra, Il16, Il17d, Il17f, Il17ra, Il18rap, Il1a, Il1b, Il1r1, Il1r2, Il1rl1, Il1rl2, Il1rn, Il20rb, Il21r, Il23a,
Il27, Il2rb, Il2rg, Il3ra, Il4, Il4i1, Il6, Il6ra, Il6st, Il7, Il7r, Il9, Ildr2, Ilf2, Ilf3, Ilk, Ilkap, Ilrun, Immp1l, Immp2l, Immt, Imp3, Imp4, Impa1, Impa2,
Impact, Impdh1, Impdh2, Inafm1, Inafm2, Inava, Inca1, Incenp, Inf2, Ing1, Ing2, Ing3, Ing4, Ing5, Inha, Inhca, Inip, Inka1, Inka2, Ino80, Ino80b, Ino80c, Ino80d, Ino80e, Inpp1,
Inpp4a, Inpp4b, Inpp5a, Inpp5b, Inpp5d, Inpp5f, Inpp5k, Inppl1, Insig2, Insr, Insyn1, Ints1, Ints10, Ints11, Ints12, Ints13, Ints14, Ints2, Ints3, Ints4, Ints5, Ints6, Ints7, Ints8, Ints9,
Intu, Invs, Ip6k1, Ipcef1, Ipmk, Ipo11, Ipo13, Ipo4, Ipo5, Ipo7, Ipo8, Ipo9, Ipp, Ippk, Iqank1, Iqcb1, Iqcc, Iqce, Iqcg, Iqch, Iqck, Iqgap1, Iqgap2, Iqgap3, Iqsec1,
Iqsec2, Iqsec3, Irag2, Irak1, Irak1bp1, Irak2, Irak3, Irak4, Ireb2, Irf1, Irf2, Irf2bp1, Irf2bp2, Irf2bpl, Irf3, Irf5, Irf7, Irf8, Irf9, Irgm1, Irgm2, Irgq, Irs1, Irs2, Irs3,
Irx2, Irx4, Isca1, Isca2, Iscu, Isg15, Isg20, Isg20l2, Isl1, Islr2, Ism2, Isoc1, Isoc2b, Ist1, Isy1, Itfg1, Itfg2, Itga1, Itga2b, Itga4, Itga5, Itga6, Itga9, Itgal, Itgam,
Itgav, Itgb1, Itgb1bp1, Itgb1bp2, Itgb2, Itgb3, Itgb3bp, Itgb4, Itgb5, Itgb7, Itgb8, Itm2c, Itpa, Itpk1, Itpka, Itpkb, Itpkc, Itpr1, Itpr2, Itpr3, Itprid2, Itprip, Itpripl1, Itpripl2, Itsn1,
Itsn2, Ivd, Ivns1abp, Iws1, Izumo4, Jade1, Jade2, Jade3, Jag1, Jak1, Jak2, Jak3, Jakmip1, Jakmip3, Jam2, Jaml, Jarid2, Jazf1, Jdp2, Jkamp, Jmjd1c, Jmjd4, Jmjd6, Jmjd7, Jmjd8,
Jmy, Josd1, Josd2, Jph1, Jph3, Jpt1, Jpt2, Jrk, Jrkl, Jtb, Jun, Junb, Jup, Kalrn, Kank1, Kank2, Kank3, Kank4, Kansl1, Kansl1l, Kansl2, Kansl3, Kantr, Kars1, Kat14,
Kat2a, Kat2b, Kat5, Kat6a, Kat6b, Kat7, Kat8, Katna1, Katnal1, Katnal2, Katnb1, Katnbl1, Katnip, Kazald1, Kbtbd11, Kbtbd12, Kbtbd2, Kbtbd3, Kbtbd4, Kbtbd6, Kbtbd7, Kbtbd8, Kcmf1, Kcna3, Kcnab1,
Kcnab2, Kcnab3, Kcnb1, Kcnb2, Kcnc1, Kcnc4, Kcnd2, Kcnd3, Kcne3, Kcng1, Kcng2, Kcnh1, Kcnh2, Kcnh3, Kcnh4, Kcnh6, Kcnip1, Kcnip2, Kcnip3, Kcnj12, Kcnj2, Kcnj4, Kcnk12, Kcnk2, Kcnk5,
Kcnk6, Kcnk7, Kcnk9, Kcnma1, Kcnn2, Kcnn4, Kcnq1, Kcnq2, Kcnq3, Kcnq4, Kcnq5, Kcnt1, Kctd1, Kctd10, Kctd12, Kctd12b, Kctd13, Kctd15, Kctd17, Kctd18, Kctd2, Kctd20, Kctd21, Kctd3, Kctd5,
Kctd6, Kctd7, Kctd9, Kdelr2, Kdelr3, Kdg4, Kdm1a, Kdm1b, Kdm2b, Kdm3a, Kdm4a, Kdm4b, Kdm4c, Kdm5a, Kdm5b, Kdm5c, Kdm6a, Kdm7a, Kdm8, Kdsr, Keap1, Khdc4, Khdrbs1, Khdrbs3, Khk,
Kiaa0100, Kiaa0895, Kiaa1522, Kidins220, Kif11, Kif13a, Kif13b, Kif14, Kif15, Kif16b, Kif17, Kif18a, Kif18b, Kif1a, Kif1c, Kif20a, Kif20b, Kif21a, Kif21b, Kif22, Kif23, Kif24, Kif26b, Kif2a, Kif2c,
Kif3a, Kif3b, Kif5b, Kif5c, Kif9, Kifbp, Kifc1, Kifc2, Kifc3, Kifc5b, Kin, Kirrel1, Kiss1r, Kit, Kiz, Klc1, Klc2, Klc3, Klc4, Klf10, Klf11, Klf13, Klf15, Klf16, Klf3,
Klf4, Klf5, Klf7, Klf9, Klhdc1, Klhdc10, Klhdc2, Klhdc3, Klhdc4, Klhdc8b, Klhl10, Klhl11, Klhl12, Klhl15, Klhl17, Klhl18, Klhl2, Klhl20, Klhl21, Klhl22, Klhl24, Klhl25, Klhl26, Klhl28, Klhl33,
Klhl35, Klhl36, Klhl42, Klhl6, Klhl7, Klk1b11, Klra17, Klra2, Klra3, Klrb1b, Klrb1c, Klrd1, Klrg2, Klri2, Klrk1, Kmo, Kmt2a, Kmt2b, Kmt2d, Kmt2e, Kmt5a, Kmt5b, Kmt5c, Kndc1, Knl1,
Knop1, Knstrn, Kntc1, Kpna1, Kpna2, Kpna3, Kpna4, Kpna6, Kpna7, Kpnb1, Kptn, Kras, Krcc1, Kremen1, Kremen2, Kri1, Krit1, Krr1, Krt80, Krtcap2, Krtcap3, Ksr1, Ksr2, Ktn1, Kxd1,
Ky, Kyat1, L2hgdh, L3hypdh, L3mbtl2, L3mbtl3, Lacc1, Lactb2, Lad1, Lag3, Lair1, Lama5, Lamb1, Lamc1, Lamp1, Lamp2, Lamtor1, Lamtor2, Lamtor3, Lamtor4, Lamtor5, Lancl1, Lancl2, Lap3, Laptm4a,
Laptm4b, Laptm5, Large1, Large2, Larp1, Larp1b, Larp4, Larp4b, Larp6, Larp7, Lars1, Las1l, Lasp1, Lat2, Lats1, Lats2, Lax1, Lbh, Lbhd1, Lbp, Lbr, Lbx1, Lca5, Lca5l, Lck,
Lclat1, Lcmt2, Lcor, Lcorl, Lcp1, Lcp2, Ldaf1, Ldah, Ldb1, Ldha, Ldhb, Ldlr, Ldlrad3, Ldlrad4, Ldlrap1, Lef1, Lekr1, Lemd1, Lemd2, Lemd3, Leng1, Leng8, Leng9, Leo1, Leprot,
Leprotl1, Letm2, Letmd1, Lfng, Lgals3, Lgals3bp, Lgals8, Lgals9, Lgalsl, Lgi4, Lgr5, Lhfpl2, Lhfpl4, Lhfpl6, Lhpp, Lhx1, Lhx2, Lhx3, Lias, Lif, Lifr, Lig1, Lig3, Lig4, Lilra6,
Lilrb4a, Lilrb4b, Lima1, Limch1, Limd1, Limd2, Limk1, Limk2, Lims1, Lin52, Lin54, Lin7b, Lin7c, Lin9, Lingo1, Lingo2, Lingo3, Lins1, Lipe, Liph, Lipn, Lipt1, Litaf, Lix1, Lix1l,
Llgl1, Llph, Lman2l, Lmbr1, Lmbr1l, Lmbrd1, Lmbrd2, Lmf1, Lmf2, Lmln, Lmna, Lmnb1, Lmnb2, Lmo2, Lmo4, Lmtk2, Lnpep, Lnpk, Lnx2, Lonp1, Lonp2, Lonrf1, Lonrf2, Lonrf3, Loxl3,
Loxl4, Lpar1, Lpar2, Lpar3, Lpar6, Lpcat1, Lpcat2, Lpcat3, Lpcat4, Lpgat1, Lpin1, Lpin2, Lpl, Lpp, Lpxn, Lratd2, Lrba, Lrch1, Lrch3, Lrch4, Lrfn1, Lrfn4, Lrfn5, Lrguk, Lrif1,
Lrig1, Lrig2, Lrmda, Lrp1, Lrp10, Lrp11, Lrp12, Lrp2, Lrp3, Lrp4, Lrp5, Lrp6, Lrp8, Lrpap1, Lrpprc, Lrr1, Lrrc1, Lrrc10b, Lrrc14, Lrrc20, Lrrc24, Lrrc25, Lrrc27, Lrrc28, Lrrc3,
Lrrc34, Lrrc39, Lrrc4, Lrrc40, Lrrc41, Lrrc42, Lrrc45, Lrrc46, Lrrc47, Lrrc49, Lrrc51, Lrrc56, Lrrc57, Lrrc58, Lrrc59, Lrrc61, Lrrc63, Lrrc66, Lrrc7, Lrrc73, Lrrc74b, Lrrc75a, Lrrc8a, Lrrc8b, Lrrc8c,
Lrrc8d, Lrrc9, Lrrcc1, Lrrfip1, Lrrfip2, Lrriq3, Lrriq4, Lrrk1, Lrrk2, Lrrn2, Lrrn4cl, Lrsam1, Lsg1, Lsm1, Lsm10, Lsm11, Lsm12, Lsm14a, Lsm14b, Lsm2, Lsm3, Lsm4, Lsm5, Lsm6, Lsm7,
Lsm8, Lsp1, Lsr, Lss, Lst1, Lta, Ltbp1, Ltbp2, Ltbp4, Ltbr, Ltc4s, Ltk, LTO1, Luc7l, Luc7l2, Luc7l3, Luzp1, Lxn, Ly6e, Ly6g6c, Ly6g6d, Ly9, Ly96, Lyar, Lypd1,
Lypd4, Lypd6, Lypla1, Lypla2, Lyrm1, Lyrm2, Lyrm4, Lyrm7, Lyrm9, Lyset, Lysmd1, Lysmd2, Lysmd3, Lysmd4, Lyst, Lyzl4, Lzic, Lztfl1, Lztr1, Lzts2, Lzts3, M6pr, Mab21l3, Macf1, Macir,
Maco1, Macrod1, Macrod2, Macroh2a1, Mad1l1, Mad2l1, Mad2l2, Madd, Maea, Mael, Maf, Maf1, Mafa, Mafb, Maff, Mafg, Mafk, Mageb3, Maged2, Magi1, Magi2, Magi3, Magoh, Magohb, Maip1,
Mak, Mak16, Malsu1, Malt1, Mamdc4, Maml1, Maml2, Maml3, Mamstr, Man1a, Man1a2, Man1b1, Man1c1, Man2a1, Man2a2, Man2b2, Man2c1, Manba, Manbal, Manea, Manf, Maoa, Map1a, Map1b, Map1lc3a,
Map1lc3b, Map1s, Map2, Map2k2, Map2k3, Map2k4, Map2k5, Map2k6, Map2k7, Map3k1, Map3k10, Map3k11, Map3k12, Map3k14, Map3k2, Map3k20, Map3k4, Map3k5, Map3k6, Map3k7, Map3k8, Map3k9, Map4, Map4k1, Map4k2,
Map4k3, Map4k4, Map4k5, Map7, Map7d1, Map7d2, Map9, Mapda, Mapk1, Mapk11, Mapk12, Mapk13, Mapk14, Mapk1ip1, Mapk1ip1l, Mapk3, Mapk4, Mapk6, Mapk7, Mapk8, Mapk8ip1, Mapk8ip2, Mapk8ip3, Mapk9, Mapkapk2,
Mapkapk3, Mapkapk5, Mapkbp1, Mapre1, Mapre2, Mapre3, Mapt, Marchf1, Marchf11, Marchf2, Marchf3, Marchf4, Marchf5, Marchf6, Marchf7, Marchf8, Marcks, Marcksl1, Marco, Marf1, Mark2, Mark3, Mark4, Mars1, Mars2,
Marveld1, Marveld3, Maskbp3, Mast1, Mast2, Mast3, Mast4, Mastl, Mat2a, Mat2b, Matcap1, Matk, Matn3, Matr3, Mau2, Mavs, Max, Mbd2, Mbd3, Mbd4, Mbd5, Mbd6, Mbip, Mblac2, Mbnl1,
Mbnl2, Mbnl3, Mboat1, Mboat2, Mboat7, Mbp, Mbtd1, Mbtps1, Mbtps2, Mcat, Mccc1, Mccc2, Mcee, Mcemp1, Mcf2l, Mcfd2, Mcl1, Mcm10, Mcm3, Mcm3ap, Mcm4, Mcm6, Mcm7, Mcm8, Mcm9,
Mcmbp, Mcoln1, Mcoln2, Mcph1, Mcrip1, Mcrip2, Mcrs1, Mctp1, Mcts1, Mcu, Mcub, Mcur1, Mdc1, Mdfic, Mdga1, Mdh1, Mdh1b, Mdh2, Mdm2, Mdm4, Mdn1, Mdp1, Me2, Mea1, Meaf6,
Meak7, Mecr, Med1, Med11, Med12, Med12l, Med13, Med13l, Med14, Med16, Med17, Med18, Med19, Med20, Med21, Med22, Med24, Med25, Med26, Med27, Med28, Med29, Med30, Med31, Med4,
Med6, Med7, Med8, Med9, Mef2a, Mef2c, Mef2d, Megf8, Meig1, Meiob, Meiosin, Meis1, Meis2, Meis3, Meltf, Memo1, Men1, Mepce, Mertk, Mesd, Mest, Met, Metap1, Metap1d, Metap2,
Metrn, Metrnl, Mettl1, Mettl13, Mettl15, Mettl16, Mettl17, Mettl18, Mettl2, Mettl21a, Mettl23, Mettl25, Mettl25b, Mettl26, Mettl27, Mettl28, Mettl3, Mettl4, Mettl5, Mettl6, Mettl8, Mettl9, Mex3a, Mex3b, Mex3c,
Mex3d, Mfap1a, Mfap1b, Mfap3, Mfap3l, Mff, Mfge8, Mfhas1, Mfn1, Mfn2, Mfsd1, Mfsd11, Mfsd12, Mfsd2a, Mfsd6, Mfsd6l, Mga, Mgam, Mgarp, Mgat1, Mgat2, Mgat3, Mgat4a, Mgat5, Mgl2,
Mgll, Mgme1, Mgmt, Mgp, Mgrn1, Mgst3, Mia2, Mia3, Mib1, Mib2, Mical1, Micall1, Micos10, Micos13, Micu1, Micu2, Mid1, Mid1ip1, Mid2, Mideas, Midn, Mief1, Mief2, Mien1, Mier1,
Mier2, Mier3, Mif4gd, Miga2, Miip, Mims1, Mindy1, Mindy2, Mindy3, Mindy4, Mink1, Minpp1, Mipep, Mipol1, Mis12, Mis18a, Mis18bp1, Misp3, Mitd1, Mitf, Mix23, Mki67, Mkks, Mkln1, Mknk1,
Mknk2, Mkrn1, Mkrn2, Mks1, Mlec, Mlf2, Mlh1, Mlh3, Mlkl, Mllt1, Mllt10, Mllt11, Mllt6, Mlxip, Mlxipl, Mlycd, Mmaa, Mmab, Mmachc, Mmadhc, Mmd, Mme, Mmgt1, Mmgt2, Mmp12,
Mmp13, Mmp15, Mmp17, Mmp19, Mmp23, Mmp25, Mmp27, Mmp8, Mms19, Mnat1, Mnd1, Mndal, Mnmip1, Mns1, Mnt, Moap1, Mob1a, Mob1b, Mob2, Mob3a, Mob3b, Mob3c, Mob4, Mobp, Mocos,
Mocs1, Mocs2, Mocs3, Mogat1, Mogs, Mok, Mon1a, Mon1b, Mon2, Morc1, Morc2a, Morc3, Morc4, Morf4l1, Morf4l2, Morn1, Morn4, Morn5, Mosmo, Mospd2, Mospd3, Mov10, Mpc1, Mpc2, Mpdu1
